Organism: Homo sapiens
Source: Harmonizome dataset GO Biological Process Annotations 2015
Set type: biological process

Genes (9):
- BAD (BCL2 associated agonist of cell death)
- BCL2L1 (BCL2 like 1)
- BCL2L11 (BCL2 like 11)
- IFIH1 (interferon induced with helicase C domain 1)
- IRF3 (interferon regulatory factor 3)
- IRF7 (interferon regulatory factor 7)
- LSM14A (LSM14A mRNA processing body assembly factor)
- MAVS (mitochondrial antiviral signaling protein)
- RIGI (RNA sensor RIG-I)

Gene list: cellular response to virus
Any process that results in a change in state or activity of a cell (in terms of movement, secretion, enzyme production, gene expression, etc.) as a result of a stimulus from a virus. (Gene Ontology, GO_0098586)
Link: http://amigo.geneontology.org/amigo/term/GO:0098586
